Organism: Homo sapiens
Source: MSigDB 2026.2.Hs, GO biological process

Members (23):
PROX1 GRID2 ATP7A WHRN OPHN1 FAIM2 AGTPBP1 LHX1 TUBA1A COQ8B KNDC1 DLC1 KIF14 DLL1 HSPA5 CBLN1 ZNF365 WNT1 GLI2 TRNP1 CEND1 NRXN1 FOXP2

Gene list: GOBP_HINDBRAIN_MORPHOGENESIS
hindbrain morphogenesis
Exact source: GO:0021575
